# neuroendocrine tumor cell line

Organism: Homo sapiens
Source: Harmonizome dataset TISSUES Text-mining Tissue Protein Expression Evidence Scores
Set type: tissue
Association: protein-tissue associations from automated text-mining of biomedical literature
Measurement: association by text-mining

Genes (41):
STC1, CCK, ALG9, PLCB3, CHGA, S100A3, PPIC, GRP, RAPGEF4, VAMP3, APLP2, MSH3, GIP, SST, CRYGD, CLCN3, RCC1, PCSK1, ALCAM, PTPN6, PYY, ADCYAP1, SNAP23, PTPN11, CSN1S1,
GHRH, SSTR2, ASCL1, NPS, ISL1, CCKAR, IFNA1, GCG, MYC, LAMP1, GRM1, FOXM1, CALR, MEN1, BCL2L11, HCRT
